Organism: Canis lupus familiaris
Source: Gene Ontology annotations
Aspect: biological process
Evidence codes: IEA electronic annotation; ISS sequence or structural similarity

Genes annotated directly (4):
- CD22 (CD22 molecule): involved in, IEA
- NLRC3 (NLR family CARD domain containing 3): involved in, IEA
- SOX9 (SRY-box transcription factor 9): involved in, ISS
- IFNB1 (interferon beta 1): involved in, IEA

Further genes annotated to more specific terms (264):
TAX1BP1, CD274, CNOT7, PLA2G5, C1QC, HMGB1, HAVCR2, APOA2, TNFRSF13B, TKFC, MARCHF5, LAX1, PVRIG, USP15, CCR2, VTCN1, DUSP1, TGFB2, SPI1, ACOD1, INPP5D, SPSB3, GRAMD4, FADD, TCTA,
APPL1, NCK1, TRIM65, NPLOC4, LAG3, TRIM21, COL3A1, TMEM131L, A0A8I3Q0E9, ISG15, UFD1, RARA, GPR55, SDC4, NLRC5, LGR4, RC3H2, PLA2G2F, SEC14L1, PIBF1, DRD2, IL2, LRCH1, SMPDL3B, TMEM176A,
ATG12, PDCD1LG2, ZDHHC12, CD80, VSIR, BMP4, FOXJ1, RNF39, TRIM32, APOA1, LOC100855476, BANF1, RIOK3, IL10, CCL3, PARP1, OAS1, PLD4, DDX39A, LOC490269, GCSAM, ZBTB7B, SYT11, LOC607055, EMILIN1,
DTX4, CD200, ZNFX1, DAPL1, ATM, CLU, IHH, TGFB3, TMEM178A, RNF125, HSPA9, CXCL12, LGALS9, F2RL1, THBS1, HOXA7, THY1, SMURF1, DHX58, PRKAR1A, CCL28, A2M, INS, TNFRSF21, UBASH3A,
CRTAM, LOC102156626, METTL3, GPER1, AARS2, C4BPB, TIGIT, CCL21, BTLA, CARD8, FAM120A, PRNP, RC3H1, PARP14, TREM2, LOC119875990, IL17D, SOCS5, FGR, LYPLAL1, BANK1, NFKBIL1, JAK3, PARP3, SERPING1,
FBN1, SLA2, PPT1, PTPN22, GPR137B, PAG1, LRRC17, TNF, ABHD17A, DUSP3, LOXL3, GLI3, TAPBPL, SAMHD1, FN1, SOX11, CACTIN, PSMB4, DUSP22, GPATCH3, TNFAIP3, CTLA4, BPIFB1, TARBP2, GDF15,
CBL, OTUD4, GLMN, PDCD1, CD86, IL4, PELI2, SMAD7, OAS3, CPTP, PTPRC, GPR137, ARRB2, SMAD6, TAFA3, USP5, MIA3, ADTRP, EZR, FOXP3, MFHAS1, FBXW7, SAMSN1, AHR, TMEM176B,
CTSG, TTLL12, TIPE2, LOC484314, ITCH, DCST1, NBL1, GBP1, CD72, PDPK1, A0A8I3RXZ7, C5, MAFB, KLRK1, PTPRJ, HLA-DOA, OGT, STAT2, CST7, TYROBP, IL4I1, NECTIN2, ERBIN, TRIM11, A0A8I3S1U9,
SELENOS, LGALS3, MYC, QKI, PLA2G2D, FER, CD69, FGL1, IRF1, LOC106559612, BCR, FBXL2, MEFV, MKRN2, TSC22D3, IL27RA, CLEC12A, NMI, PHPT1, KLRD1, CDK6, ZFPM1, TBX21, GPS2, C5AR2,
PADI2, TGFB1, CD5, NLRP6, TNFAIP6, ARG1, ALOX15, TNFRSF14, MC5R, TREX1, OTOP1, GPR108, ATG5, SFRP1, SARM1, MIF, STAT5A, VSIG4, PTPRS, CD59, ABHD8, CX3CR1, PLD3, TSPAN6, NLRX1,
ANXA1, SLAMF1, NR1D1, PRMT5, SH2D1A, ASCL2, TRAFD1, BPI, SUSD4, CEBPB, SMPDL3A, CSK, FSTL3, USP38

GO term: negative regulation of immune system process
Any process that stops, prevents, or reduces the frequency, rate, or extent of an immune system process.
Identifier: GO:0002683
Synonyms: down regulation of immune system process; down-regulation of immune system process; downregulation of immune system process
Parent terms: is a regulation of immune system process; is a negative regulation of biological process
Regulates: negatively regulates immune system process
Child terms with annotated genes: negative regulation of antigen processing and presentation (3); negative regulation of leukocyte migration (21); negative regulation of leukocyte activation (85); negative regulation of immune effector process (51); negative regulation of toll-like receptor signaling pathway (13); negative regulation of toll-like receptor 2 signaling pathway (1); negative regulation of toll-like receptor 4 signaling pathway (5); negative regulation of cytoplasmic pattern recognition receptor signaling pathway (46); negative regulation of immune response (84); negative regulation of antigen receptor-mediated signaling pathway (22); negative regulation of activation-induced cell death of T cells (2); negative regulation of hemopoiesis (50); negative regulation of Fc-gamma receptor signaling pathway involved in phagocytosis (1)
